# peptide-N4-(N-acetyl-beta-glucosaminyl)asparagine amidase activity

Organism: Danio rerio
Source: Gene Ontology annotations
Aspect: molecular function
Evidence codes: IBA biological aspect of ancestor; IEA electronic annotation

Catalysis of the reaction: 4-N-(N-acetyl-D-glucosaminyl)-protein + H2O = N-acetyl-beta-D-glucosaminylamine + peptide L-aspartate. This reaction is the hydrolysis of an N4-(acetyl-beta-D-glucosaminyl)asparagine residue in which the N-acetyl-D-glucosamine residue may be further glycosylated, to yield a (substituted) N-acetyl-beta-D-glucosaminylamine and the peptide containing an aspartic residue.

Genes annotated directly (1):
- ngly1 (N-glycanase 1): enables, IEA; IBA

Identifier: GO:0000224
Synonyms: PNGase
Parent terms: is a hydrolase activity, acting on carbon-nitrogen (but not peptide) bonds, in linear amides
